# familial restrictive cardiomyopathy 1

Organism: Mus musculus
Source: Alliance of Genome Resources disease annotations
Evidence codes: IEA electronic annotation

A restrictive cardiomyopathy that has material basis in heterozygous mutation in the TNNI3 gene on chromosome 19q13.42.

Associated genes (1):
- Tnni3 (troponin I, cardiac 3): implicated via orthology, IEA based on TNNI3 (Hsa)

Identifier: DOID:0111425
Synonyms: RCM1; restrictive cardiomyopathy 1
Parent terms: is a restrictive cardiomyopathy
